Gene set: STRN4
Species: Homo sapiens
Database: Enrichr library huMAP
Set type: proteins that physically interact with the named protein or belong to its complex
Resource: http://proteincomplexes.org/

Genes (10):
PPP2CB, SLMAP, SIKE1, STRIP2, STRIP1, STRN3, MOB4, FGFR1OP2, CTTNBP2NL, STRN
